developmental and epileptic encephalopathy 45
Xenopus tropicalis, Alliance of Genome Resources disease annotations

A developmental and epileptic encephalopathy characterized by onset in the first year of life of seizures, global developmental delay, severely impaired intellectual development, hypotonia, and other persistent neurologic deficits that has material basis in heterozygous mutation in the GABRB1 gene on chromosome 4p13.

Identifier: DOID:0080428
Synonyms: DEE45; early infantile epileptic encephalopathy 45; EIEE45
Parent terms: is a early infantile epileptic encephalopathy; is a autosomal dominant disease; is a developmental and epileptic encephalopathy
Evidence codes: IEA electronic annotation

Associated genes (1):
- gabrb1 (gamma-aminobutyric acid (GABA) A receptor, beta 1): implicated via orthology, IEA based on GABRB1 (Hsa)
